Organism: Homo sapiens
Source: miEAA, miRWalk GO mature

microRNAs (52):
- hsa-miR-744-5p
- hsa-miR-1226-3p
- hsa-miR-193b-3p
- hsa-miR-652-3p
- hsa-miR-940
- hsa-miR-183-5p
- hsa-miR-30d-5p
- hsa-miR-25-3p
- hsa-miR-296-3p
- hsa-miR-92a-3p
- hsa-miR-361-5p
- hsa-miR-326
- hsa-miR-221-3p
- hsa-miR-378a-5p
- hsa-miR-378a-3p
- hsa-miR-34a-5p
- hsa-let-7b-5p
- hsa-miR-425-3p
- hsa-miR-21-5p
- hsa-miR-423-3p
- hsa-miR-16-5p
- hsa-miR-107
- hsa-miR-1296-5p
- hsa-miR-146b-5p
- hsa-miR-197-3p
- hsa-miR-346
- hsa-miR-324-5p
- hsa-miR-331-3p
- hsa-miR-149-5p
- hsa-let-7a-5p
- hsa-miR-339-5p
- hsa-miR-335-5p
- hsa-miR-22-3p
- hsa-miR-125b-5p
- hsa-miR-106b-5p
- hsa-miR-328-3p
- hsa-miR-877-3p
- hsa-miR-20a-5p
- hsa-miR-9-5p
- hsa-miR-324-3p
- hsa-miR-10b-5p
- hsa-miR-155-5p
- hsa-miR-330-5p
- hsa-miR-129-5p
- hsa-miR-18a-3p
- hsa-miR-92b-3p
- hsa-miR-505-3p
- hsa-miR-484
- hsa-miR-615-3p
- hsa-miR-130b-5p
- hsa-miR-10a-5p
- hsa-miR-29a-3p

microRNA set: GO0006402 mrna catabolic process
